Organism: Homo sapiens
Source: Enrichr library PFOCR Pathways 2023
Set type: genes read from a pathway figure of a published paper
Resource: https://pfocr.wikipathways.org/

Genes (19):
ATF2, BDNF, CD14, DAXX, ELK1, FAS, FLNA, GCK, GRB2, MAX, MEF2C, MOS, NLK, RAN, SRF, TAB2, TNF, TRAF2, TRAF6

Gene set: PMC3852044 F3
Study: PMC3852044
